GO term: pattern specification involved in metanephros development
Species: Canis lupus familiaris
Database: Gene Ontology annotations
Description: Any developmental process that results in the creation of defined areas or spaces within the metanephros to which cells respond and eventually are instructed to differentiate.
Identifier: GO:0072268
Synonyms: metanephros pattern specification
Parent terms: is a pattern specification process; part of metanephros development
Aspect: biological process
Evidence codes: IEA electronic annotation

Genes annotated directly (1):
- OSR1 (odd-skipped related transcription factor 1): involved in, IEA
